Phenotype: Tongue atrophy
Organism: Homo sapiens
Source: Human Phenotype Ontology gene annotations
Wasting of the tongue.
Identifier: HP:0012473
Synonyms: Atrophy of the tongue; Lingual atrophy; Lingual wasting; Wasting of the tongue
Parent terms: is a Abnormal tongue morphology

Genes with this phenotype in their diseases (50):
- NEFL (neurofilament light chain): Charcot-Marie-Tooth disease type 1F (ORPHA:101085, occasional)
- FRG1 (FSHD region gene 1): facioscapulohumeral muscular dystrophy 1 (OMIM:158900)
- ANG (angiogenin): Amyotrophic lateral sclerosis (ORPHA:803, frequent)
- TREM2 (triggering receptor expressed on myeloid cells 2): Amyotrophic lateral sclerosis (ORPHA:803, frequent)
- MORC2 (MORC family CW-type zinc finger 2): Autosomal dominant Charcot-Marie-Tooth disease type 2Z (ORPHA:466768, occasional)
- NEK1 (NIMA related kinase 1): Amyotrophic lateral sclerosis (ORPHA:803, frequent)
- DOK7 (docking protein 7): congenital myasthenic syndrome 10 (OMIM:254300, 4/10)
- SH3TC2 (SH3 domain and tetratricopeptide repeats 2): Charcot-Marie-Tooth disease type 4C (OMIM:601596); Charcot-Marie-Tooth disease type 4C (ORPHA:99949, occasional)
- CFAP410 (cilia and flagella associated protein 410): Amyotrophic lateral sclerosis (ORPHA:803, frequent)
- CCNF (cyclin F): Amyotrophic lateral sclerosis (ORPHA:803, frequent)
- KY (kyphoscoliosis peptidase): myofibrillar myopathy 7 (OMIM:617114, 2/2); Kyphoscoliosis-lateral tongue atrophy-hereditary spastic paraplegia syndrome (ORPHA:496689, frequent)
- FIG4 (FIG4 phosphoinositide 5-phosphatase): Amyotrophic lateral sclerosis (ORPHA:803, frequent)
- VCP (valosin containing protein): Amyotrophic lateral sclerosis (ORPHA:803, frequent)
- TARDBP (TAR DNA binding protein): Amyotrophic lateral sclerosis (ORPHA:803, frequent)
- PFN1 (profilin 1): Amyotrophic lateral sclerosis (ORPHA:803, frequent)
- ATXN2 (ataxin 2): Amyotrophic lateral sclerosis (ORPHA:803, frequent)
- TAF15 (TATA-box binding protein associated factor 15): Amyotrophic lateral sclerosis (ORPHA:803, frequent)
- FUS (FUS DNA/RNA binding protein): Amyotrophic lateral sclerosis (ORPHA:803, frequent)
- OPTN (optineurin): amyotrophic lateral sclerosis type 12 (OMIM:613435, 2/8); Amyotrophic lateral sclerosis (ORPHA:803, frequent)
- NDC1 (NDC1 transmembrane nucleoporin): neurodevelopmental disorder with achalasia, polyneuropathy, and alacrima (OMIM:621328, 2/4)
- MATR3 (matrin 3): Amyotrophic lateral sclerosis (ORPHA:803, frequent)
- PABPN1 (poly(A) binding protein nuclear 1): Oculopharyngeal muscular dystrophy (ORPHA:270, frequent)
- VAPB (VAMP associated protein B and C): Amyotrophic lateral sclerosis (ORPHA:803, frequent)
- LRP12 (LDL receptor related protein 12): Amyotrophic lateral sclerosis (ORPHA:803, frequent)
- NOP56 (NOP56 ribonucleoprotein): spinocerebellar ataxia type 36 (OMIM:614153, 13/14); Spinocerebellar ataxia type 36 (ORPHA:276198, frequent)
- EXOSC3 (exosome component 3): pontocerebellar hypoplasia type 1B (OMIM:614678)
- SOD1 (superoxide dismutase 1): Amyotrophic lateral sclerosis (ORPHA:803, frequent)
- MUSK (muscle associated receptor tyrosine kinase): congenital myasthenic syndrome 9 (OMIM:616325, 1/1)
- GSN (gelsolin): AGel amyloidosis (ORPHA:85448, occasional)
- GLE1 (GLE1 RNA export mediator): Amyotrophic lateral sclerosis (ORPHA:803, frequent)
- PRPH (peripherin): Amyotrophic lateral sclerosis (ORPHA:803, frequent)
- SBF2 (SET binding factor 2): Charcot-Marie-Tooth disease type 4B2 (ORPHA:99956, occasional)
- DAO (D-amino acid oxidase): Amyotrophic lateral sclerosis (ORPHA:803, frequent)
- IGHMBP2 (immunoglobulin mu DNA binding protein 2): Charcot-Marie-Tooth disease axonal type 2S (OMIM:616155, 2/15)
- HNRNPA1 (heterogeneous nuclear ribonucleoprotein A1): Amyotrophic lateral sclerosis (ORPHA:803, frequent)
- TBK1 (TANK binding kinase 1): Amyotrophic lateral sclerosis (ORPHA:803, frequent)
- SLC52A3 (solute carrier family 52 member 3): Brown-Vialetto-van Laere syndrome 1 (OMIM:211530, 1/9)
- ANXA11 (annexin A11): Amyotrophic lateral sclerosis (ORPHA:803, frequent)
- ECEL1 (endothelin converting enzyme like 1): distal arthrogryposis type 5D (OMIM:615065, 7/7)
- DCTN1 (dynactin subunit 1): Amyotrophic lateral sclerosis (ORPHA:803, frequent)
- ERBB4 (erb-b2 receptor tyrosine kinase 4): Amyotrophic lateral sclerosis (ORPHA:803, frequent)
- NEFH (neurofilament heavy chain): Amyotrophic lateral sclerosis (ORPHA:803, frequent)
- CHMP2B (charged multivesicular body protein 2B): Amyotrophic lateral sclerosis (ORPHA:803, frequent)
- UBQLN2 (ubiquilin 2): Amyotrophic lateral sclerosis (ORPHA:803, frequent)
- SPTLC1 (serine palmitoyltransferase long chain base subunit 1): amyotrophic lateral sclerosis 27, juvenile (OMIM:620285, 3/3)
- GLT8D1 (glycosyltransferase 8 domain containing 1): Amyotrophic lateral sclerosis (ORPHA:803, frequent)
- PANK2 (pantothenate kinase 2): Atypical pantothenate kinase-associated neurodegeneration (ORPHA:216873, very rare)
- CHCHD10 (coiled-coil-helix-coiled-coil-helix domain containing 10): Amyotrophic lateral sclerosis (ORPHA:803, frequent)
- UNC13A (unc-13 homolog A): Amyotrophic lateral sclerosis (ORPHA:803, frequent)
- SQSTM1 (sequestosome 1): Amyotrophic lateral sclerosis (ORPHA:803, frequent)
